# chondroitin 6-sulfotransferase activity

Organism: Xenopus tropicalis
Source: Gene Ontology annotations
Aspect: molecular function
Evidence codes: IBA biological aspect of ancestor; IEA electronic annotation

Catalysis of the reaction: 3'-phosphoadenosine 5'-phosphosulfate + chondroitin = adenosine 3',5'-bisphosphate + chondroitin 6'-sulfate.

Genes annotated directly (2):
- chst7 (carbohydrate (N-acetylglucosamine 6-O) sulfotransferase 7): enables, IBA
- chst3 (carbohydrate (chondroitin 6) sulfotransferase 3): enables, IEA; IBA

Identifier: GO:0008459
Synonyms: chondroitin 6-sulphotransferase activity
Parent terms: is a chondroitin sulfotransferase activity
